Transcription factor: CUL4B (cullin 4B)
Species: Homo sapiens
Database: TransmiR v3, literature

Repressed microRNAs (1):
- hsa-mir-33: PC3, ChIP; PMID 30609075
